Phenotype: normal histone H3-K9 acetylation during vegetative growth
Species: Schizosaccharomyces pombe
Database: PomBase single-locus phenotype annotations
Description: A cellular process phenotype observed in the vegetative growth phase of the life cycle in which acetylation of lysine at position 9 of histone H3 is normal (i.e. indistinguishable from wild type).
Identifier: FYPO:0003223
Synonyms: normal histone H3 K9 acetylation during vegetative growth; normal histone H3K9 acetylation during vegetative growth; normal histone lysine H3 K9 acetylation during vegetative growth
Parent terms: is a normal histone acetylation during vegetative growth
Child terms with annotated genes: normal histone H3-K9 acetylation at centromere outer repeat during vegetative growth (3); normal histone H3-K9 acetylation at centromere inner repeat during vegetative growth (1); normal histone H3-K9 acetylation at protein coding gene during vegetative growth (1)

Genes whose perturbation gives this phenotype (3):
- alp5 (chromatin-remodeling complex subunit Arp4): alp5-1134 (amino_acid_mutation, Not assayed or wild type, microscopy) PMID:15483052
- clr3 (class 2 histone deacetylase Clr3): clr3-735 (amino_acid_mutation, Not assayed or wild type, Western blot assay) PMID:12193658
- hst4 (histone deacetylase, Sirtuin family, NAD-dependent Hst4): hst4delta (deletion, Chromatin immunoprecipitation experiment) PMID:18344406

Further genes annotated to more specific terms (4):
- gcn5 (SAGA complex histone acetyltransferase catalytic subunit Gcn5)
- mlo3 (RNA-binding protein Mlo3)
- mst2 (histone acetyltransferase Mst2)
- pcf1 (histone H3-H4 chaperone, CAF assembly factor (CAF-1) complex subunit A Pcf1)
